# abnormal quadriceps weight

Organism: Mus musculus (genes given as human orthologs)
Source: Harmonizome dataset MPO Gene-Phenotype Associations
Set type: phenotype
Association: gene-phenotype associations from phenotyping studies of knockout mice
Measurement: association by various assays depending on phenotype

anomaly in the weight of the group of four muscles (rectus femoris, vastus intermedius, vastus lateralis, and vastus medialis) which extend down the front of the thigh and are the major extensors of the knee joint (Mammalian Phenotype Ontology, MP_0020164)

Genes (13):
- MSTN (myostatin)
- WFIKKN2 (WAP, follistatin/kazal, immunoglobulin, kunitz and netrin domain containing 2)
- FST (follistatin)
- SSPN (sarcospan)
- TRIM63 (tripartite motif containing 63)
- WFIKKN1 (WAP, follistatin/kazal, immunoglobulin, kunitz and netrin domain containing 1)
- TRIM55 (tripartite motif containing 55)
- H6PD (hexose-6-phosphate dehydrogenase/glucose 1-dehydrogenase)
- HIF1AN (hypoxia inducible factor 1 subunit alpha inhibitor)
- MTM1 (myotubularin 1)
- SELENON (selenoprotein N)
- IGFBP3 (insulin like growth factor binding protein 3)
- INHBA (inhibin subunit beta A)

Link: http://www.informatics.jax.org/searches/Phat.cgi?id=MP:0020164
